GO term: cysteine-type endopeptidase activity
Species: Bos taurus
Database: Gene Ontology annotations
Description: Catalysis of the hydrolysis of internal, alpha-peptide bonds in a polypeptide chain by a mechanism in which the sulfhydryl group of a cysteine residue at the active center acts as a nucleophile.
Identifier: GO:0004197
Synonyms: thiol endopeptidase activity
Parent terms: is a endopeptidase activity; is a cysteine-type peptidase activity
Child terms with annotated genes: GPI-anchor transamidase activity (1); calcium-dependent cysteine-type endopeptidase activity (14); ubiquitin-like protein-specific endopeptidase activity (3)
Aspect: molecular function
Evidence codes: EXP inferred from experiment; IBA biological aspect of ancestor; IEA electronic annotation; ISS sequence or structural similarity; TAS traceable author statement

Genes annotated directly (7):
- CASP3 (caspase 3): enables, IEA; IBA; ISS
- CASP4 (caspase 4, apoptosis-related cysteine peptidase): enables, TAS PMID:9624166; IEA; IBA; ISS
- CASP6 (caspase 6): enables, IEA; ISS; IBA
- CTSB (cathepsin B): enables, EXP PMID:1856234; IEA; IBA
- CTSH (cathepsin H): enables, IEA; ISS; IBA
- CTSV (cathepsin V): enables, IEA; ISS; IBA
- LGMN (legumain): enables, EXP PMID:11983426; IEA; IBA; ISS

Genes annotated directly: enables, IEA (27):
- A0AAF6ZDH4
- BLMH (bleomycin hydrolase)
- CAPN10 (calpain 10)
- CAPN11 (calpain 11)
- CAPN12 (calpain 12)
- CAPN13 (calpain 13)
- CAPN14 (calpain 14)
- CAPN15 (calpain 15)
- CAPN3 (calpain 3)
- CAPN5 (calpain 5)
- CAPN8 (calpain 8)
- CASP14 (caspase 14)
- CASP16 (caspase 16)
- CASP2 (caspase 2)
- CASP7 (caspase 7)
- CASP8 (caspase 8)
- CFLAR (CASP8 and FADD like apoptosis regulator)
- CTSF (cathepsin F)
- CTSL (cathepsin L)
- CTSO (cathepsin O)
- CTSW (cathepsin W)
- LOC515736 (uncharacterized LOC515736)
- MALT1 (MALT1 paracaspase)
- TINAGL1 (tubulointerstitial nephritis antigen like 1)
- USP1 (ubiquitin specific peptidase 1)
- USP48 (ubiquitin specific peptidase 48)
- USP49 (ubiquitin specific peptidase 49)

Genes annotated directly: enables, IEA; IBA (7):
ATG4B, CASP1, CASP9, CTSC, CTSK, CTSS, ESPL1

Genes annotated directly: enables, IBA (4):
- CTSZ (cathepsin Z)
- CAPN7 (calpain 7)
- ATG4A (autophagy related 4A cysteine peptidase)
- ATG4D (autophagy related 4D cysteine peptidase)

Genes annotated directly: enables, ISS (4):
USP12, USP15, USP10, USP33

Genes annotated directly: enables, ISS; IEA (4):
- USP13 (ubiquitin specific peptidase 13)
- USP16 (ubiquitin specific peptidase 16)
- USP20 (ubiquitin specific peptidase 20)
- USP37 (ubiquitin specific peptidase 37)

Further genes annotated to more specific terms (8):
ADGB CAPN1 CAPN2 CAPNS1 PIGK SENP2 SENP6 SENP7
